Organism: Caenorhabditis elegans
Source: WormBase anatomy annotations

Genes expressed here (19):
- acr-2 (Acetylcholine receptor subunit beta-type acr-2): WBPaper00060815 | enriched, WBPaper00061340; WBPaper00061651
- unc-62 (Homeobox protein unc-62): WBPaper00060123 | enriched, WBPaper00061340; WBPaper00061651
- unc-3 (Transcription factor unc-3): WBPaper00059042 | enriched, WBPaper00061340
- coq-8 (Atypical kinase coq-8, mitochondrial): WBPaper00027036
- unc-17 (Vesicular acetylcholine transporter unc-17): WBPaper00049020 | enriched, WBPaper00061340; WBPaper00061651
- unc-129 (BMP-like protein unc-129): WBPaper00003139; WBPaper00041192; WBPaper00051453 | enriched, WBPaper00061651; WBPaper00066550
- unc-4 (Homeobox protein unc-4): WBPaper00060123 | enriched, WBPaper00061340; WBPaper00061651
- cfi-1 (AT-rich interactive domain-containing protein cfi-1): WBPaper00051453 | enriched, WBPaper00066550
- ceh-48 (One cut domain family member): WBPaper00060123 | enriched, WBPaper00061340
- lin-41 (Protein lin-41): WBPaper00061922
- unc-8 (Degenerin unc-8): WBPaper00060815 | enriched, WBPaper00061340; WBPaper00061651
- crim-1 (Cysteine-rich motor neuron 1 protein;Cysteine-rich motor neuron 1 protein-like): WBPaper00031016
- unc-53 (Adapter protein unc-53;Calponin-homology (CH) domain-containing protein): WBPaper00005353 | enriched, WBPaper00061651
- ceh-44 (Homeobox protein cut-like ceh-44): WBPaper00060123 | enriched, WBPaper00061340
- cho-1 (High-affinity choline transporter 1): WBPaper00049020 | enriched, WBPaper00061651
- ace-2 (Carboxylic ester hydrolase): WBPaper00049020
- exc-7 (RRM domain-containing protein): WBPaper00058767 | enriched, WBPaper00061340; WBPaper00061651; WBPaper00066550
- lin-39 (Homeobox protein lin-39): WBPaper00059042; WBPaper00060123; WBPaper00062521 | enriched, WBPaper00061340; WBPaper00061651; WBPaper00066550
- cnd-1 (Neurogenic differentiation factor 1): WBPaper00059932 | enriched, WBPaper00061340

Genes expressed here: WBPaper00060123 (16):
- ceh-100 (Homeobox domain-containing protein)
- ceh-13 (Homeobox protein ceh-13)
- ceh-18 (Homeobox protein ceh-18;POU domain protein)
- ceh-20 (Homeobox protein ceh-20)
- ceh-21 (Homeobox protein ceh-21)
- ceh-30 (Homeobox protein ceh-30)
- ceh-38 (Homeobox protein ceh-38;One cut domain family member)
- ceh-39 (Homeobox protein ceh-39)
- ceh-41 (Homeobox domain-containing protein)
- ceh-58 (Homeobox domain-containing protein)
- ceh-74 (Homeobox domain-containing protein)
- ceh-82 (Homeobox domain-containing protein)
- ceh-88 (Homeobox domain-containing protein)
- ceh-89 (Homeodomain-only protein)
- nsy-7 (Transcription factor nsy-7)
- zfh-2 (Zinc Finger and Homeobox;Zinc finger homeobox protein 4;Zinc finger protein)

Genes expressed here: enriched, WBPaper00061340 (353):
aak-1, abhd-14, abts-3, abu-4, acr-12, acr-14, acr-9, acy-1, adr-1, aex-3, agr-1, AH9.6, apd-3, apm-3, aqp-8, arrd-17, arrd-18, arrd-26, arrd-28, arrd-6, asp-4, asp-9, atat-2, atf-2, atgp-1,
B0491.6, bar-1, bkip-1, C03A3.1, C03H5.6, C05E11.3, C09F5.3, C11H1.7, C13F10.1, C14A11.6, C14B4.2, C16E9.2, C17D12.5, C17E4.10, C17H12.10, C24H12.1, C26D10.6, C27D6.3, C29H12.6, C31H5.5, C39D10.11, C44H4.6, C54E10.6, C54G4.5, C56G2.4,
cah-6, calf-1, calm-1, ccb-2, cccp-1, ccdc-149, cdh-4, ces-1, cest-19, cest-26, cest-3, cgef-1, cha-1, cnnm-3, col-90, cpg-8, ctsa-1.1, cutl-15, cwn-1, cysl-1, del-1, dgn-1, dma-1, dmsr-4, eak-3,
eak-6, EGAP4.1, egl-21, elt-1, F02A9.7, F07A5.4, F08D12.12, F08G12.5, F09G8.5, F10E7.9, F11C1.10, F11C1.4, F11C1.7, F11F1.1, F11F1.8, F15D4.4, F15G9.1, F15G9.5, F15G9.6, F16B3.3, F16B4.7, F21A9.2, F21D5.9, F28E10.1, F32B5.7,
F32D1.3, F32D8.15, F32D8.8, F33E2.10, F37D6.3, F38B2.4, F38B6.6, F38G1.3, F39B2.3, F41C3.7, F42A9.9, F43G6.4, F46C5.2, F52B10.3, F53B1.3, F55C10.5, F56F10.2, F59B2.9, F59F5.5, far-2, fbxa-152, fbxa-167, fbxb-105, fbxb-42, fbxb-43,
fbxc-48, feh-1, flp-11, flp-18, frm-10, frm-3, frm-8, frpr-13, frpr-16, gab-1, gar-3, gbb-1, glb-15, glr-5, gly-2, gpn-1, gtnt-3, gtnt-48, gtnt-49, H37A05.4, H43I07.4, hil-7, hint-3, his-37, his-41,
hlh-17, hlh-32, hot-1, hot-8, hpo-36, hum-5, ida-1, iglr-1, iglr-3, ilys-4, ipla-7, jac-1, jip-1, jkk-1, K01A11.1, K05G3.1, K07F5.12, K08C7.1, K08E7.6, K09F6.13, K10B4.1, K10G9.2, kca-1, kpc-1, lbp-1,
lbp-3, lec-3, lgc-37, lgc-46, lgc-47, lim-9, lin-14, lon-2, lron-11, lron-5, lron-9, M03F4.6, M176.5, M195.2, M60.7, mab-5, mab-9, magu-3, max-1, mcp-1, mec-7, mec-9, mihp-1, mnr-1, mps-2,
msa-1, msh-5, ncs-3, ndx-1, ngn-1, nhx-5, nlf-1, nlp-15, nlp-57, nmtn-1, npr-2, nrsn-1, nssp-12, nssp-70, nssp-84, oig-1, ora-1, oxy-5, pacs-1, parg-2, pes-7, pfn-1, pgal-1, pghm-1, phac-1,
pitr-4, plst-1, plx-2, pmp-3, ppk-2, prkl-1, ptp-3, ptrg-1, puf-7, pxn-1, R02F2.1, R04B3.2, R10E12.2, R12B2.8, R74.8, rab-37, rab-6.1, rbm-25, ric-19, ric-3, rimb-1, rpm-1, rpy-1, sad-1, sbt-1,
sdn-1, sdz-10, seb-3, slc-36.2, sng-1, snn-1, snt-4, sod-4, sod-5, spe-47, spig-12, sqt-2, srlf-10, srlf-9, srm-6, srxa-1, ssq-1, stg-2, sto-2, strl-1, sulp-8, svop-1, syd-1, T01C1.4, T04B8.1,
T04F8.9, T05F1.11, T07D10.1, T10B10.4, T14B4.8, T23F2.3, T25F10.3, T28D9.1, tag-196, tbc-16, tbc-7, tmem-132, tppp-1, ttyh-1, twk-29, twk-39, uev-1, ugt-50, unc-10, unc-104, unc-14, unc-2, unc-24, unc-25, unc-37,
unc-38, unc-40, unc-46, unc-5, unc-58, unc-6, unc-69, unc-71, unc-75, unc-79, vab-7, vps-15, W01C8.5, W05H12.2, W08A12.3, W09G12.9, wrk-1, Y106G6G.4, Y116A8C.38, Y116A8C.469, Y116F11A.6, Y17D7C.6, Y25C1A.2, Y34D9A.8, Y38H6A.5,
Y39B6A.7, Y43B11AL.1, Y45F3A.1, Y47D9A.5, Y49E10.16, Y51H4A.1, Y53F4B.12, Y54E10BL.3, Y55B1AR.2, Y57G11C.22, Y64G10A.7, Y66C5A.1, Y67A10A.3, Y73F8A.5, Y92H12BM.1, zag-1, ZC443.3, ZC449.4, ZC487.1, ZC581.10, ZC8.6, ZK1010.10, ZK287.1, ZK673.11, ZK721.3,
ZK792.7, ZK813.4, ztf-26

Genes expressed here: enriched, WBPaper00061340; WBPaper00061651 (79):
- unc-80 (Protein unc-80)
- ttbk-7 (Protein kinase domain-containing protein)
- sax-7 (Fibronectin type-III domain-containing protein;Neuroglian)
- unc-41 (Putative stoned B-like protein)
- pfk-1.1 (ATP-dependent 6-phosphofructokinase 1)
- ben-1 (Tubulin beta chain)
- Y119C1B.3 (Transmembrane protein 26)
- gdi-1 (Rab GDP dissociation inhibitor)
- unc-77 (Sodium leak channel NALCN)
- cle-1 (Collagen alpha-1(XVIII) chain;Endostatin domain-containing protein;Fibronectin type-III domain-containing protein)
- lntl-1 (LIN-24 (Twenty-four) Like)
- cla-1 (Protein clarinet)
- ZC155.2 (Histone H2A/H2B/H3 domain-containing protein)
- ncs-2 (Neuronal calcium sensor 2)
- twk-48 (Potassium channel domain-containing protein)
- nanp-1 (Phosphoglycolate phosphatase)
- goa-1 (Guanine nucleotide-binding protein G(o) subunit alpha)
- F45E1.1 (KfrA_N domain-containing protein)
- unc-13 (Phorbol ester/diacylglycerol-binding protein unc-13;Protein kinase C)
- twk-43 (Potassium channel domain-containing protein)
- clip-1 (CAP-Gly domain-containing linker protein 1 homolog)
- twk-46 (Two pore potassium channel protein sup-9)
- rhgf-1 (Guanine nucleotide exchange factor)
- ZK1067.4 (Transmembrane protein 151 homolog)
- Y97E10C.1 (uncharacterized protein)
- twk-7 (TWiK family of potassium channels protein 7)
- rab-3 (Ras-related protein Rab-3)
- Y54G2A.26 (Ashwin;Histone acetyltransferase)
- hot-2 (Homolog of Odr-2 (Two))
- F54E4.4 (ShKT domain-containing protein)
- Y53F4B.51 (uncharacterized protein)
- nssp-60 (UPF0506 domain-containing protein)
- lgc-31 (Neur_chan_memb domain-containing protein;Neurotransmitter-gated ion-channel transmembrane domain-containing protein)
- nlp-21 (Neuropeptide-Like Protein)
- H11E01.3 (Serine-rich adhesin for platelets;Serine/arginine repetitive matrix protein 2)
- F47D12.3 (BTB/POZ domain-containing protein)
- C06E7.2 (uncharacterized protein)
- lron-14 (eLRR (extracellular Leucine-Rich Repeat) ONly)
- T10B5.4 (N-acetyltransferase domain-containing protein;aralkylamine N-acetyltransferase)
- gopc-1 (Golgi-associated PDZ and coiled-coil motif-containing protein)
- cdka-1 (Cyclin-dependent kinase 5 activator 1)
- acc-4 (Acetylcholine-gated ion channel acc-4;Ligand-Gated ion Channel)
- K09F6.10 (DNA-directed DNA polymerase)
- ric-4 (Synaptosomal-associated protein)
- twk-13 (Potassium channel domain-containing protein)
- nlp-9 (Neuropeptide-Like Protein)
- K09E4.4 (Alpha-N-acetylglucosaminidase)
- tba-1 (Tubulin alpha chain)
- tpan-1 (Antitoxin)
- F32B4.5 (KCTD8/12/16 H1 domain-containing protein)
- jnk-1 (Stress-activated protein kinase jnk-1)
- twk-49 (Potassium channel domain-containing protein)
- unc-9 (Innexin;Innexin unc-9)
- C24A3.2 (Neuropeptide-like peptide 36)
- tag-180 (VWFA domain-containing protein)
- twk-17 (Potassium channel domain-containing protein)
- nssp-78 (Accessory protein 7b;Zf-C5HC2 domain-containing protein)
- tag-68 (Mothers against decapentaplegic homolog)
- F08F3.1 (uncharacterized protein)
- Y47A7.2 (Venom polypeptide)
- nssp-20 (Activin_recp domain-containing protein)
- unc-1 (Band 7 domain-containing protein;Protein unc-1)
- Y55B1BR.6 (Ovule protein)
- gcy-28 (Receptor-type guanylate cyclase gcy-28)
- W02C12.2 (CX3C2 protein;Proteolipid protein 2)
- H14E04.2 (Winged helix-turn-helix domain-containing protein)
- mbl-1 (Muscleblind-like protein)
- F57B7.2 (SCP domain-containing protein)
- twk-30 (Fibronectin type-III domain-containing protein)
- K09F6.9 (Major sperm protein)
- tent-5 (polynucleotide adenylyltransferase)
- unc-115 (Actin-binding lim zn-finger protein limatin involved in axon guidance)
- unc-76 (MitMem_reg domain-containing protein;UNC-76)
- C50D2.6 (CPG4 domain-containing protein)
- mig-1 (Frizzled-4)
- ttr-52 (Transthyretin-like protein 52)
- gpc-2 (G protein gamma domain-containing protein)
- unc-18 (Acetylcholine regulator unc-18)
- sto-6 (Band 7 domain-containing protein)

Genes expressed here: enriched, WBPaper00061340; WBPaper00066550 (24):
B0563.18 C50E3.6 cwn-2 dmsr-5 F22F1.2 F26F12.3 F36H9.7 F46H5.3 far-1 lgc-30 lgc-33 lron-10 lurp-1 M03E7.1 mcu-1 mig-13 nssp-57 pde-4 sphr-1 T19C4.5 T27E4.1 tig-2 vab-23 ZC581.3

Genes expressed here: enriched, WBPaper00061340; WBPaper00061651; WBPaper00066550 (27):
madd-4, cpx-1, gpr-158, oig-5, tsp-7, K07C11.7, snt-1, F08G5.3, F29B9.12, F43C9.2, mpz-1, Y54E2A.10, cutl-19, gbb-2, zyx-1, mfsd-6, ZK757.2, frm-1, F02A9.1, Y72A10A.1, C08G9.1, hecw-1, glb-22, C13A2.12, W05H12.1,
nrx-1, lfi-1

Genes expressed here: enriched, WBPaper00061651 (62):
Y43F8B.2, eat-6, T13H5.1, mec-12, nlr-1, twf-2, snb-1, cka-2, txt-13, cnb-1, F07H5.5, aldo-1, mvk-1, vdac-1, kin-2, oaz-1, his-72, syg-2, F13E9.11, ilcr-1, C30E1.9, ftt-2, unc-54, rho-1, anc-1,
gsa-1, tax-6, lin-15A, F38B6.2, F19C6.2, ND6, gpd-2, T04C9.1, F47F2.1, T01G1.2, gpb-1, F55C12.4, sup-1, clp-1, tbb-2, gar-2, R107.5, rig-3, MTCE.7, drap-1, saeg-1, unc-64, lin-15B, lep-5, spc-1,
hmg-1.1, ret-1, smp-1, VM106R.1, his-24, ND4, mbk-2, F38B6.17, dhs-17, twk-35, chdp-1, unc-68

Genes expressed here: enriched, WBPaper00061651; WBPaper00066550 (34):
- aqp-2 (Aquaporin-9)
- blos-2 (Biogenesis of lysosome-related organelles complex 1 subunit 2)
- C02B10.3 (EGF-like domain-containing protein C02B10.3)
- C53C7.5 (pseudo)
- casy-1 (Calsyntenin C-terminal domain-containing protein;Secreted calsyntenin-1)
- cmd-1 (Calmodulin;EF-hand domain-containing protein)
- enol-1 (Enolase)
- F35A5.8 (BAR domain-containing protein;SH3 domain-containing GRB2-like protein B1)
- F52A8.3 (uncharacterized protein)
- fat-1 (Omega-3 fatty acid desaturase fat-1)
- H06I04.6 (CX domain-containing protein)
- hex-1 (Beta-hexosaminidase A)
- hsp-70 (Heat shock protein 70)
- kvs-1 (BTB domain-containing protein)
- lron-3 (LRRCT domain-containing protein)
- mca-3 (Calcium-transporting ATPase)
- nlp-13 (Neuropeptide-Like Protein)
- nlp-53 (Neuropeptide-Like Protein)
- pck-1 (Phosphoenolpyruvate carboxykinase)
- pqn-52 (DUF1080 domain-containing protein)
- R10E11.5 (Apolipoprotein A1/A4/E domain protein)
- rplp-0 (Large ribosomal subunit protein uL10)
- rrn-3.1 (26S ribosomal RNA)
- rrn-3.56 (rRNA)
- soem-1 (Protein soem-1)
- T19C3.3 (uncharacterized protein)
- T28D6.5 (CUB domain-containing protein)
- tba-2 (Tubulin alpha-2 chain)
- twk-40 (Potassium channel domain-containing protein)
- unc-44 (AO66 ankyrin;Ankyrin-2;Trans-sialidase;UNC-44;ZU5 domain-containing protein)
- unc-70 (Spectrin beta chain)
- zig-8 (Zwei Ig domain protein zig-8)
- ZK1320.13 (Purkinje cell protein 4-like protein 1)
- ZK622.5 (Cadherin domain-containing protein)

Genes expressed here: enriched, WBPaper00066550 (60):
- Y54G2A.11 (TPR_REGION domain-containing protein)
- K03A11.5 (uncharacterized protein)
- daf-5 (Ski protein homolog)
- rrn-2.1 (5.8S ribosomal RNA)
- pzls-1 (PEHE domain-containing protein;TPX2 domain-containing protein)
- mig-39 (HAT C-terminal dimerization domain-containing protein;Zinc finger BED domain-containing protein 39)
- crt-1 (Calreticulin)
- par-1 (Serine/threonine-protein kinase par-1)
- atic-1 (Bifunctional purine biosynthesis protein ATIC;Phosphoribosylaminoimidazolecarboxamide formyltransferase)
- M03F8.6 (Neur_chan_LBD domain-containing protein)
- pcca-1 (Propionyl-CoA carboxylase alpha chain, mitochondrial)
- C04E6.7 (HAD family phosphatase)
- octr-1 (G-protein coupled receptors family 1 profile domain-containing protein)
- tes-1 (uncharacterized protein)
- acs-2 (Medium-chain acyl-CoA ligase ACSF2, mitochondrial)
- abts-1 (Anion exchange protein)
- C09G1.4 (uncharacterized protein)
- F54E4.3 (DUF19 domain-containing protein)
- vab-9 (Transmembrane protein 47)
- gnrr-4 (G-protein coupled receptors family 1 profile domain-containing protein)
- ZC443.4 (DUF659 domain-containing protein)
- rmh-1 (RecQ-mediated genome instability protein 1 homolog)
- rfc-1 (Replication factor C subunit 1)
- W06F12.2 (Zinc finger protein)
- pugs-6 (BPTI/Kunitz inhibitor domain-containing protein)
- E01G6.2 (uncharacterized protein)
- T05E11.7 (pseudo)
- nssp-19 (Neuropeptide-Like Protein)
- cls-3 (Protein CLASP-3)
- pha-1 (F-box domain-containing protein;FTH domain-containing protein)
- nep-2 (Neprilysin-2)
- mom-5 (Protein mom-5)
- npr-3 (Neuropeptide receptor 3)
- K03H6.5 (G-protein coupled receptors family 1 profile domain-containing protein)
- acly-1 (putative ATP-citrate synthase)
- rrc-1 (GTPase-activating protein rrc-1)
- mdh-1 (Malate dehydrogenase, cytoplasmic)
- F11D5.1 (PH domain-containing protein;uncharacterized protein)
- pat-9 (C2H2-type domain-containing protein;Zinc finger protein pat-9)
- lagr-1 (putative ceramide synthase lagr-1)
- C01C4.3 (Protein kinase domain-containing protein;Putative serine/threonine-protein kinase C01C4.3)
- mstr-1 (AN1-type domain-containing protein)
- gpd-3 (Glyceraldehyde-3-phosphate dehydrogenase 3)
- istr-1 (IST1 homolog)
- apl-1 (Amyloid-beta-like protein)
- ncam-1 (NCAM (neural cell adhesion molecule) homolog)
- odr-2 (Homolog of Odr-2 (Two);Protein quiver;Protein sleepless)
- hrg-13 (Heme Responsive Gene)
- bus-6 (Phosphatidylinositol-4,5-bisphosphate 4-phosphatase)
- C47E8.3 (G-protein coupled receptors family 1 profile domain-containing protein)
- hot-6 (Protein quiver)
- nte-1 (Patatin-like phospholipase domain-containing protein ZK370.4)
- F37A8.5 (Protein yippee-like F37A8.5)
- C15H9.9 (Protein sleepless)
- acy-2 (adenylate cyclase)
- M02B1.3 (TLC domain-containing protein)
- R12C12.10 (uncharacterized protein)
- tsp-9 (Tetraspanin)
- F52E1.5 (Chondroitin proteoglycan 3)
- vnut-1 (Major facilitator superfamily (MFS) profile domain-containing protein)

Structure: DA2
Ventral cord motor neurons, innervate dorsal muscles
Identifier: WBbt:0004869
Parent terms: is a DA neuron; is a ventral cord neuron
